histone H2B deubiquitinase activity
Homo sapiens, Gene Ontology annotations

A histone deubiquitinase that cleaves ubiquitin from a histone H2B protein to which it is conjugated.

Identifier: GO:0140936
Parent terms: is a histone deubiquitinase activity
Aspect: molecular function
Evidence codes: IDA direct assay; IMP mutant phenotype; ISS sequence or structural similarity

Genes annotated directly (5):
- USP49 (ubiquitin specific peptidase 49): enables, IDA PMID:23824326
- USP7 (ubiquitin specific peptidase 7): enables, ISS
- USP3 (ubiquitin specific peptidase 3): enables, IMP PMID:17980597
- USP36 (ubiquitin specific peptidase 36): enables, IMP PMID:29274341
- USP22 (ubiquitin specific peptidase 22): enables, IDA PMID:18469533
